# phytanoyl-CoA dioxygenase activity

Organism: Dictyostelium discoideum
Source: Gene Ontology annotations
Aspect: molecular function
Evidence codes: IEA electronic annotation; ISS sequence or structural similarity

Catalysis of the reaction: 2-oxoglutarate + O2 + phytanoyl-CoA = 2-hydroxyphytanoyl-CoA + CO2 + succinate.

Genes annotated directly (3):
- DDB_G0349042: enables, IEA; ISS
- DDB_G0293542 (hypothetical protein): enables, IEA
- DDB_G0282495 (hypothetical protein): enables, IEA

Identifier: GO:0048244
Parent terms: is a 2-oxoglutarate-dependent dioxygenase activity
